Cell type: Neuron, Embryonic prefrontal cortex
Species: Homo sapiens
Database: CellMarker 2.0
Cell Ontology: CL:0000540
Papers: A single-cell RNA-seq survey of the developmental landscape of the human prefrontal cortex. Nature 2018 (PMID 29539641)
Tissue: Embryonic prefrontal cortex
Condition: normal

Marker genes (13):
- B2M (beta-2-microglobulin): single-cell sequencing (PMID 29539641)
- SOX2-OT (SOX2 overlapping transcript): single-cell sequencing (PMID 29539641)
- PLS3 (plastin 3): single-cell sequencing (PMID 29539641)
- NEUROD1 (neuronal differentiation 1): single-cell sequencing (PMID 29539641)
- MAF (MAF bZIP transcription factor): single-cell sequencing (PMID 29539641)
- IGFBPL1 (insulin like growth factor binding protein like 1): single-cell sequencing (PMID 29539641)
- PPP2R2B (protein phosphatase 2 regulatory subunit Bbeta): single-cell sequencing (PMID 29539641)
- CSRP2 (cysteine and glycine rich protein 2): single-cell sequencing (PMID 29539641)
- ARX (aristaless related homeobox): single-cell sequencing (PMID 29539641)
- NEUROD2 (neuronal differentiation 2): single-cell sequencing (PMID 29539641)
- RBFOX1 (RNA binding fox-1 homolog 1): single-cell sequencing (PMID 29539641)
- SLA (Src like adaptor): single-cell sequencing (PMID 29539641)
- NEUROD6 (neuronal differentiation 6): single-cell sequencing (PMID 29539641)
